# PMC6322652 F1

Organism: Homo sapiens
Source: Enrichr library PFOCR Pathways 2023
Set type: genes read from a pathway figure of a published paper
Resource: https://pfocr.wikipathways.org/

Genes (9):
PDPK1 MTOR SGK1 TSC1 PTEN RHEB MLST8 RICTOR TSC2

Study: PMC6322652
